Relations of Homo sapiens F8 in curated interaction databases, through Pathway Commons

F8 interacts with ADAMTS13 (IntAct/DIP) [PMID 18492805]; ADRB2 (BioGRID) [PMID 17666399]; AP2M1 (BioGRID) [PMID 17666399]; ASGR2 (HPRD) [PMID 15946216]; BRCA2 (BioGRID) [PMID 27433848]; CALR (IntAct/BioGRID/HPRD) [PMID 9525969, 25241761]; CANX (BioGRID/HPRD) [PMID 9525969]; CLTC (BioGRID) [PMID 17666399]; EIF1B (IntAct) [PMID 17353931]; F10 (BioGRID/HPRD) [PMID 10521497, 12426309]; F2 (IntAct/DIP/HPRD) [PMID 10350471, 18492805]; F9 (HPRD) [PMID 11278963]; GGA1 (IntAct/BioGRID) [PMID 21988832]; HNRNPC (IntAct/BioGRID) [PMID 30021884]; HSPA5 (HPRD) [PMID 9305856]; HTN3 (BioGRID) [PMID 26544073]; IGKV3-20 (IntAct) [PMID 11418455]; ITCH (BioGRID) [PMID 29515120]; LMAN1 (BioGRID/HPRD) [PMID 14629470]; LRP1 (BioGRID/HPRD) [PMID 12522143]; MAGEB6 (IntAct) [PMID 32814053]; MAP1LC3A (IntAct) [PMID 20562859]; MCFD2 (HPRD) [PMID 15886209]; PHYH (BioGRID/HPRD) [PMID 11574539]; PROC (HPRD) [PMID 1939075].
F8 interacts with PROS1 (BioGRID/HPRD) [PMID 7620160]; RAF1 (BioGRID) [PMID 17666399]; RPL18A (IntAct/BioGRID) [PMID 30021884]; RYBP (IntAct/BioGRID) [PMID 32814053, 34316702]; SUFU (BioGRID) [PMID 29515120]; TRAF6 (BioGRID) [PMID 16378096, 26839314]; TSC22D2 (BioGRID) [PMID 27337956]; UBQLN1 (BioGRID) [PMID 21988832]; USP20 (BioGRID) [PMID 26839314]; VWF (IntAct/DIP/BioGRID/HPRD) [PMID 9218428, 18492805, 27749002].